Organism: Rattus norvegicus
Source: Rat Genome Database disease ontology annotations
Evidence codes: ISO sequence orthology

Genes annotated directly (1):
- Wnk1 (WNK lysine deficient protein kinase 1): ISO from CTD; ISO from OMIM; ISO from ClinVar PMID:11498583

Disease: Pseudohypoaldosteronism, Type IIC
Identifier: DOID:9006034
Synonyms: PHA2C; pseudohypoaldosteronism type 2C
Parent terms: is a pseudohypoaldosteronism
